3'-UTR-mediated mRNA destabilization
Macaca mulatta, Gene Ontology annotations

An mRNA destabilization process in which one or more RNA-binding proteins associate with the 3'-untranslated region (UTR) of an mRNA.

Identifier: GO:0061158
Parent terms: is a mRNA destabilization
Aspect: biological process
Evidence codes: IBA biological aspect of ancestor; IEA electronic annotation

Genes annotated directly (2):
- PLEKHN1 (pleckstrin homology domain containing N1): involved in, IBA; IEA
- ZC3H12A (zinc finger CCCH-type containing 12A): involved in, IBA; IEA

Genes annotated directly: involved in, IEA (14):
- CPEB3 (cytoplasmic polyadenylation element binding protein 3)
- DHX36 (DEAH-box helicase 36)
- DND1 (DND microRNA-mediated repression inhibitor 1)
- MOV10 (Mov10 RNA helicase)
- PUM1 (pumilio RNA binding family member 1)
- PUM2 (pumilio RNA binding family member 2)
- RBM24 (RNA binding motif protein 24)
- RC3H1 (ring finger and CCCH-type domains 1)
- TARDBP (TAR DNA binding protein)
- TRIM71 (tripartite motif containing 71)
- UPF1 (UPF1 RNA helicase and ATPase)
- ZFP36 (ZFP36 ring finger protein)
- ZFP36L1 (ZFP36 ring finger protein like 1)
- ZFP36L2 (ZFP36 ring finger protein like 2)

Genes annotated directly: involved in, IBA (5):
KHNYN, NYNRIN, ZC3H12B, ZC3H12C, ZC3H12D
